Relations of Homo sapiens IGFBP4 in MSigDB transcription factor motif sets, through Pathway Commons

IGFBP4 has its expression controlled by ETS2; MYB.